Organism: Sulfolobus acidocaldarius DSM 639
Source: iModulonDB, dataset modulome
Method: independent component analysis of an RNA expression compendium
Expression variance explained: 1.93%

Member genes:
- paaI_1 (SACI_RS08465): phenylacetate-CoA oxygenase subunit PaaI [Function unknown]
- paaI_2 (SACI_RS08470): phenylacetate-CoA oxygenase subunit PaaI [Function unknown]
- crt_2 (SACI_RS08475): enoyl-CoA hydratase/isomerase family protein [Lipid transport and metabolism]
- bclA (SACI_RS08485): benzoate-CoA ligase family protein [Lipid transport and metabolism]

iModulon: Phenylacetate iModulon
Category: Misc Metabolism
